Organism: Gallus gallus
Source: Gene Ontology annotations
Aspect: biological process
Evidence codes: IEA electronic annotation

Genes annotated directly: involved in, IEA (5):
A0A8V0X675, MTAP, PNP, UPP1, UPP2

Further genes annotated to more specific terms (26):
- ADA (adenosine deaminase)
- ADAL (adenosine deaminase like)
- ADI1 (acireductone dioxygenase 1)
- ADK (adenosine kinase)
- AHCY (adenosylhomocysteinase)
- AHCYL1 (adenosylhomocysteinase like 1)
- AHCYL2 (adenosylhomocysteinase like 2)
- APIP (APAF1 interacting protein)
- BLOC1S6 (biogenesis of lysosomal organelles complex 1 subunit 6)
- CDA (cytidine deaminase)
- CECR1 (cat eye syndrome chromosome region, candidate 1)
- ENOPH1 (enolase-phosphatase 1)
- HPRT1 (hypoxanthine phosphoribosyltransferase 1)
- LOC121109235 (thymidine phosphorylase)
- LOC769866 (hypoxanthine-guanine phosphoribosyltransferase-like)
- LOC770392 (cytosolic 5'-nucleotidase 1A-like)
- MRI1 (methylthioribose-1-phosphate isomerase 1)
- NT5C1A (5'-nucleotidase, cytosolic IA)
- NT5C1B (5'-nucleotidase, cytosolic IB)
- NUDT1 (nudix hydrolase 1)
- OARD1 (O-acyl-ADP-ribose deacylase 1)
- PRTFDC1 (phosphoribosyl transferase domain containing 1)
- QNG1 (Q-nucleotide N-glycosylase 1)
- TK1 (thymidine kinase 1)
- UPB1 (beta-ureidopropionase 1)
- XDH (xanthine dehydrogenase)

GO term: nucleoside metabolic process
The chemical reactions and pathways involving a nucleoside, a nucleobase linked to either beta-D-ribofuranose (a ribonucleoside) or 2-deoxy-beta-D-ribofuranose, (a deoxyribonucleoside), e.g. adenosine, guanosine, inosine, cytidine, uridine and deoxyadenosine, deoxyguanosine, deoxycytidine and thymidine (= deoxythymidine).
Identifier: GO:0009116
Synonyms: nucleoside metabolism
Parent terms: is a nucleobase-containing small molecule metabolic process; is a carbohydrate derivative metabolic process
Child terms with annotated genes: pyrimidine nucleoside metabolic process (6); ribonucleoside metabolic process (23); 2'-deoxyribonucleoside metabolic process (4); nucleoside biosynthetic process (10); nucleoside catabolic process (10); purine nucleoside metabolic process (22)
